# absent blood in the heart

Organism: Xenopus tropicalis
Source: Xenbase phenotype annotations

Absence of the blood in the heart.

Genes whose perturbation gives this phenotype (1):
- tbx5 (T-box 5): CRISPR PMID:30352852

Identifier: XPO:0103680
Synonyms: Missing blood in the heart
